# retrograde transport, endosome to Golgi

Organism: Canis lupus familiaris
Source: Gene Ontology annotations
Aspect: biological process
Evidence codes: IBA biological aspect of ancestor; IEA electronic annotation; ISS sequence or structural similarity

The directed movement of membrane-bounded vesicles from endosomes back to the trans-Golgi network where they are recycled for further rounds of transport.

Genes annotated directly (4):
- CLN5 (CLN5 intracellular trafficking protein): involved in, ISS; IEA
- VPS35 (VPS35 retromer complex component): involved in, IEA; IBA
- VPS53 (VPS53 subunit of GARP complex): involved in, IEA; IBA
- VPS54 (VPS54 subunit of GARP complex): involved in, IEA; IBA

Genes annotated directly: involved in, IEA (33):
- TBC1D23 (TBC1 domain family member 23)
- A0A8I3MDY7
- VTI1A (vesicle transport through interaction with t-SNAREs 1A)
- CLTC (clathrin heavy chain)
- SLC66A2 (solute carrier family 66 member 2)
- RAB29 (RAB29, member RAS oncogene family)
- MAGEL2 (MAGE family member L2)
- TMF1 (TATA element modulatory factor 1)
- PLEKHJ1 (pleckstrin homology domain containing J1)
- SORL1 (sortilin related receptor 1)
- WIPF3 (WAS/WASL interacting protein family member 3)
- TBC1D10B (TBC1 domain family member 10B)
- STX6 (syntaxin 6)
- ARFRP1 (ADP ribosylation factor related protein 1)
- STX16 (syntaxin 16)
- VPS29 (VPS29 retromer complex component)
- SNX8 (sorting nexin 8)
- ARL1 (ADP ribosylation factor like GTPase 1)
- VPS50 (VPS50 subunit of EARP/GARPII complex)
- RAB9B (RAB9B, member RAS oncogene family)
- YKT6 (YKT6 vesicular SNARE protein)
- CLTCL1 (clathrin heavy chain like 1)
- DCTN1 (dynactin subunit 1)
- VTI1B (vesicle transport through interaction with t-SNAREs 1B)
- PIKFYVE (phosphoinositide kinase, FYVE-type zinc finger containing)
- GBF1 (golgi brefeldin A resistant guanine nucleotide exchange factor 1)
- WASHC2C (WASH complex subunit 2C)
- RCSD1 (RCSD domain containing 1)
- PLEKHA3 (pleckstrin homology domain containing A3)
- SNX5 (sorting nexin 5)
- STX5 (syntaxin 5)
- GGA1 (golgi associated, gamma adaptin ear containing, ARF binding protein 1)
- TRIM27 (tripartite motif containing 27)

Genes annotated directly: involved in, IBA; IEA (26):
STX10, HEATR5A, A0A8I3MYL0, PHETA2, TBC1D5, VPS52, HEATR5B, ANKFY1, TMEM87A, SNX6, LOC119868814, LOC119866770, TBC1D17, WASHC1, TBC1D10A, DENND5A, BET1L, PHETA1, RAB9A, RGP1, RIC1, VPS51, SNX32, VPS26B, DENND2A,
TMEM87B

Genes annotated directly: involved in, IBA (7):
MON2 TMEM50A A0A8I3PEM5 DOP1B A0A8I3S365 PREPL A0A8I3PJ22

Further genes annotated to more specific terms (15):
SNX1 EHD3 RAB6A BLTP3B SNX2 ARL8B A0A8I3S2R9 GCC2 A0A8I3M9M7 TRAPPC10 TRAPPC2L RAB4B SNX12 SNX3 TRAPPC9

Identifier: GO:0042147
Synonyms: retrograde (endosome to Golgi) transport
Parent terms: is a endosomal transport; is a cytosolic transport
Child terms with annotated genes: early endosome to Golgi transport (12); late endosome to Golgi transport (5); recycling endosome to Golgi transport (1)
